# clathrin vesicle coat

Organism: Macaca mulatta
Source: Gene Ontology annotations
Aspect: cellular component
Evidence codes: IBA biological aspect of ancestor; IEA electronic annotation

A clathrin coat found on a vesicle.

Genes annotated directly (2):
- NECAP1 (NECAP endocytosis associated 1): part of, IBA; IEA
- NECAP2 (NECAP endocytosis associated 2): part of, IEA; IBA

Genes annotated directly: part of, IBA (7):
EPN3 CLINT1 CLTB ENTHD1 CLTA EPN1 EPN2

Further genes annotated to more specific terms (22):
AFTPH AP1B1 AP1G1 AP1G2 AP1M1 AP1M2 AP1S1 AP1S2 AP1S3 AP2A1 AP2A2 AP2B1 AP2M1 AP2S1 CLBA1 CLTC CLTCL1 EPS15 SLC18A3 STON2 SYNRG TBC1D5

Identifier: GO:0030125
Parent terms: is a clathrin coat; is a vesicle coat; part of clathrin-coated vesicle membrane
Child terms with annotated genes: clathrin coat of endocytic vesicle (9); clathrin coat of trans-Golgi network vesicle (16)
